GO term: translation factor activity, RNA binding
Species: Rattus norvegicus
Database: Gene Ontology annotations
Description: Functions during translation by binding to RNA during polypeptide synthesis at the ribosome.
Identifier: GO:0008135
Parent terms: is a translation factor activity
Aspect: molecular function
Evidence codes: IBA biological aspect of ancestor; IEA electronic annotation; ISO sequence orthology; ISS sequence or structural similarity; TAS traceable author statement

Genes annotated directly (9):
- Eif4g1 (eukaryotic translation initiation factor 4 gamma 1): enables, ISO
- Eif2b3 (eukaryotic translation initiation factor 2B subunit gamma): contributes to, ISS; ISO
- Cpeb4 (cytoplasmic polyadenylation element binding protein 4): enables, IBA
- Secisbp2 (SECIS binding protein 2): enables, TAS PMID:11238886
- Cpeb1 (cytoplasmic polyadenylation element binding protein 1): enables, IBA
- Eif4g2 (eukaryotic translation initiation factor 4, gamma 2): enables, ISO
- Eif2s3 (eukaryotic translation initiation factor 2 subunit gamma): enables, ISO
- Cpeb3 (cytoplasmic polyadenylation element binding protein 3): enables, IBA; IEA; ISO
- Mtif3 (mitochondrial translational initiation factor 3): enables, IEA; ISO
